iron ion transmembrane transport
Homo sapiens, miEAA, miRPathDB GO Biological process mature

microRNAs (4):
hsa-miR-200a-3p, hsa-miR-210-3p, hsa-miR-582-5p, hsa-miR-9-5p
